Gene list: voltage-gated cation channel activity (GO:0022843)
Species: Caenorhabditis elegans
Database: WormEnrichr library GO Molecular Function AutoRIF
Set type: genes linked to the term through PubMed papers that mention both

Genes (11):
unc-55, grk-2, tax-6, nca-2, unc-8, mec-10, egl-19, unc-77, unc-2, dop-3, mec-4
